malignant fibrous histiocytoma
Rattus norvegicus, Rat Genome Database disease ontology annotations

The most commonly diagnosed soft tissue sarcoma. It is a neoplasm with a fibrohistiocytic appearance found chiefly in later adult life, with peak incidence in the 7th decade.

Identifier: DOID:1907
Synonyms: Fibroxanthosarcoma; malignant fibrohistiocytic tumor; malignant fibrohistiocytic tumors; malignant fibrous histiocytomas; malignant fibroxanthoma; MFH
Parent terms: is a sarcoma; is a histiocytoma; is a undifferentiated sarcoma
Child terms with annotated genes: Angiomatoid Fibrous Histiocytoma (1)
Evidence codes: ISO sequence orthology

Genes annotated directly (3):
- Mfhas1 (multifunctional ROCO family signaling regulator 1): ISO from ClinVar PMID:25741868
- Ppargc1a (PPARG coactivator 1 alpha): treatment, ISO PMID:23166610
- Recql4 (RecQ like helicase 4): ISO from ClinVar PMID:12734318

Further genes annotated to more specific terms (1):
- Creb1 (cAMP responsive element binding protein 1)
